Mitochondrial uncoupling protein 1 (UCP1)
Therapeutic Target Database, clinical trial target

Gene: UCP1
Synonyms: UCP 1; UCP; Thermogenin; Solute carrier family 25 member 7; SLC25A7; Mitochondrial brown fat uncoupling protein 1
Class: Mitochondrial carrier
Function: Functions as a long-chain fatty acid/LCFA and proton symporter, simultaneously transporting one LCFA and one proton through the inner mitochondrial membrane. However, LCFAs remaining associated with the transporter via their hydrophobic tails, it results in an apparent transport of protons activated by LCFAs. Thereby, dissipates the mitochondrial proton gradient and converts the energy of substrate oxydation into heat instead of ATP. Regulates the production of reactive oxygen species/ROS by mitochondria. Mitochondrial protein responsible for thermogenic respiration, a specialized capacity of brown adipose tissue and beige fat that participates to non-shivering adaptive thermogenesis to temperature and diet variations and more generally to the regulation of energy balance.

Drugs by highest clinical status
Phase 2: CL-316,243 (inducer)
Investigative: NC-2100 (inducer)
